Organism: Homo sapiens
Source: Gene Ontology annotations
Aspect: molecular function
Evidence codes: IBA biological aspect of ancestor; IDA direct assay; IEA electronic annotation; TAS traceable author statement

Genes annotated directly (1):
- ENGASE: enables, IDA PMID:12114544; TAS; IEA; IBA

GO term: mannosyl-glycoprotein endo-beta-N-acetylglucosaminidase activity
Catalysis of the endohydrolysis of the N,N'-diacetylchitobiosyl unit in high-mannose glycopeptides and glycoproteins containing the -[Man(GlcNAc)2]Asn-structure. One N-acetyl-D-glucosamine residue remains attached to the protein; the rest of the oligosaccharide is released intact.
Identifier: GO:0033925
Parent terms: is a hydrolase activity, hydrolyzing O-glycosyl compounds
